# monilethrix 1

Organism: Rattus norvegicus
Source: Rat Genome Database disease ontology annotations
Evidence codes: ISO sequence orthology

A hair disease that is characterized by beading of the hair shaft caused by periodic constrictions and that has material basis in heterozygous mutation in the hair cortex keratin gene KRT86 on chromosome 12q13.

Genes annotated directly (2):
- Krt83 (keratin 83): ISO from ClinVar PMID:25741868
- Krt86 (keratin 86): ISO from OMIM; ISO from ClinVar PMID:10469314

Identifier: DOID:0061145
Synonyms: MNLIX1
Parent terms: is a monilethrix
